Relations of Homo sapiens LTBP2 in curated interaction databases, through Pathway Commons

LTBP2 interacts with ABL1 (IntAct) [PMID 17474147]; ASPH (BioGRID) [PMID 33961781]; CTC1 (BioGRID) [PMID 33961781]; E4F1 (BioGRID) [PMID 33961781]; FBLN5 (IntAct) [PMID 17581631]; FBN2 (BioGRID) [PMID 33961781]; FYN (IntAct) [PMID 17474147]; GLI4 (BioGRID) [PMID 33961781]; HSPA5 (BioGRID) [PMID 33961781]; KAT5 (BioGRID) [PMID 33961781]; KRBA1 (BioGRID) [PMID 33961781]; LTBP4 (BioGRID) [PMID 33961781]; MCCC1 (BioGRID) [PMID 31536960]; NUFIP2 (BioGRID) [PMID 33961781]; PGPEP1 (BioGRID) [PMID 33961781]; PLD1 (BioGRID) [PMID 33961781]; RBAK (BioGRID) [PMID 33961781]; REPIN1 (BioGRID) [PMID 33961781]; RPL10 (BioGRID) [PMID 33961781]; RPL36AL (BioGRID) [PMID 33961781]; SENP5 (BioGRID) [PMID 33961781]; STN1 (BioGRID) [PMID 33961781]; TGOLN2 (BioGRID) [PMID 35696571]; TRIM68 (BioGRID) [PMID 33961781]; ZBTB24 (BioGRID) [PMID 33961781].
LTBP2 interacts with ZBTB9 (BioGRID) [PMID 33961781]; ZKSCAN2 (BioGRID) [PMID 33961781]; ZNF101 (BioGRID) [PMID 33961781]; ZNF107 (BioGRID) [PMID 33961781]; ZNF12 (BioGRID) [PMID 33961781]; ZNF136 (BioGRID) [PMID 33961781]; ZNF17 (BioGRID) [PMID 33961781]; ZNF251 (BioGRID) [PMID 33961781]; ZNF254 (BioGRID) [PMID 33961781]; ZNF260 (BioGRID) [PMID 33961781]; ZNF263 (BioGRID) [PMID 33961781]; ZNF273 (BioGRID) [PMID 33961781]; ZNF282 (BioGRID) [PMID 33961781]; ZNF316 (BioGRID) [PMID 33961781]; ZNF320 (BioGRID) [PMID 33961781]; ZNF324 (BioGRID) [PMID 33961781]; ZNF324B (BioGRID) [PMID 33961781]; ZNF358 (BioGRID) [PMID 33961781]; ZNF398 (BioGRID) [PMID 33961781]; ZNF408 (BioGRID) [PMID 33961781]; ZNF417 (BioGRID) [PMID 33961781]; ZNF430 (BioGRID) [PMID 33961781]; ZNF431 (BioGRID) [PMID 33961781]; ZNF444 (BioGRID) [PMID 33961781]; ZNF480 (BioGRID) [PMID 33961781].
LTBP2 interacts with ZNF483 (BioGRID) [PMID 33961781]; ZNF490 (BioGRID) [PMID 33961781]; ZNF497 (BioGRID) [PMID 33961781]; ZNF526 (BioGRID) [PMID 33961781]; ZNF555 (BioGRID) [PMID 33961781]; ZNF564 (BioGRID) [PMID 33961781]; ZNF57 (BioGRID) [PMID 33961781]; ZNF574 (BioGRID) [PMID 33961781]; ZNF579 (BioGRID) [PMID 33961781]; ZNF594 (BioGRID) [PMID 33961781]; ZNF607 (BioGRID) [PMID 33961781]; ZNF611 (BioGRID) [PMID 33961781]; ZNF624 (BioGRID) [PMID 33961781]; ZNF627 (BioGRID) [PMID 33961781]; ZNF628 (BioGRID) [PMID 33961781]; ZNF646 (BioGRID) [PMID 33961781]; ZNF664 (BioGRID) [PMID 33961781]; ZNF696 (BioGRID) [PMID 33961781]; ZNF707 (BioGRID) [PMID 33961781]; ZNF708 (BioGRID) [PMID 33961781]; ZNF709 (BioGRID) [PMID 33961781]; ZNF714 (BioGRID) [PMID 33961781]; ZNF724 (BioGRID) [PMID 33961781]; ZNF74 (BioGRID) [PMID 33961781]; ZNF747 (BioGRID) [PMID 33961781].
LTBP2 interacts with ZNF749 (BioGRID) [PMID 33961781]; ZNF765 (BioGRID) [PMID 33961781]; ZNF766 (BioGRID) [PMID 33961781]; ZNF768 (BioGRID) [PMID 33961781]; ZNF77 (BioGRID) [PMID 33961781]; ZNF775 (BioGRID) [PMID 33961781]; ZNF777 (BioGRID) [PMID 33961781]; ZNF778 (BioGRID) [PMID 33961781]; ZNF791 (BioGRID) [PMID 33961781]; ZNF865 (BioGRID) [PMID 33961781]; ZNF92 (BioGRID) [PMID 33961781]; ZSCAN21 (BioGRID) [PMID 33961781].